Organism: Pseudomonas aeruginosa PAO1
Source: Gene Ontology annotations
Aspect: cellular component
Evidence codes: IBA biological aspect of ancestor

Genes annotated directly (1):
- PA4634 (hypothetical protein): is active in, IBA

Further genes annotated to more specific terms (9):
dnaB, dnaG, hupB, PA0962, PA3940, PA4425, PA5348, priA, recQ

GO term: replication fork
The Y-shaped region of a replicating DNA molecule, resulting from the separation of the DNA strands and in which the synthesis of new strands takes place. Also includes associated protein complexes.
Identifier: GO:0005657
Parent terms: is a cellular anatomical structure; part of chromosome
Child terms with annotated genes: replisome (9)
